motor neuron axon guidance (GO:0008045)
Drosophila melanogaster, FlyEnrichr library GO Biological Process GeneRIF Predicted zscore

Set type: genes predicted for the term from their co-expression with genes already linked to it

Genes (23):
Ge-1, RasGAP1, babo, mei-41, DIP2, Hem, Nipped-A, Dscam1, Hipk, trr, Src42A, pod1, unc-5, Dark, Fak, robo1, kug, Kdm2, disp, kuz, Dcr-1, Apc, Pak3
